Organism: Xenopus laevis
Source: Gene Ontology annotations
Aspect: biological process
Evidence codes: IDA direct assay; IEA electronic annotation; IMP mutant phenotype

Genes annotated directly (5):
- rbm14.L (RNA binding motif protein 14 L homeolog): acts upstream of or within, IEA
- rbm14.S (RNA binding motif protein 14 S homeolog): acts upstream of or within, IEA
- mcidas.S (multiciliate differentiation and DNA synthesis associated cell cycle protein S homeolog): acts upstream of or within, IDA PMID:24934224
- e2f4.S (E2F transcription factor 4 S homeolog): acts upstream of or within, IMP PMID:24934224
- rbm4.L (RNA binding motif protein 4 L homeolog): acts upstream of or within, IEA

Further genes annotated to more specific terms (14):
ccdc78.S, ccp110.L, ccp110.S, cdc20b.L, cep152.L, cep44.L, cep63.L, cep70.L, cntrob.L, KIAA0753.S, plk4.L, poc1b.L, poc5.L, sass6.L

GO term: centriole assembly
A cellular process that results in the assembly of one or more centrioles.
Identifier: GO:0098534
Parent terms: is a microtubule organizing center organization; is a membraneless organelle assembly
Child terms with annotated genes: centriole replication (11); de novo centriole assembly (5)
